CDX4 (caudal type homeobox 4)
Homo sapiens, ChEA3 tissue library, skin

Content: genes co-expressed with the factor in samples of this tissue

Co-expressed genes (300):
GATM, PHYHIPL, NAP1L2, CCDC152, PPP4R3A, TRA2A, ZNF273, HESX1, H3-3A, ID4, LRIT2, TMPRSS11GP, RP11-569G9.7, PCDHB4, CLDN8, RP11-35D5.4, BTC, HIPK1, CLINT1, P2RY1, OTUD1, MBTD1, BCL11B, ZPR1, KLRF2,
PANK1, OR7E28P, NPY1R, PSG2, PCMTD1, AXIN2, PDCD4, NPTN, KDM2B, CH507-9B2.9, NMNAT3, GIPC2, AADACL2, UNC5CL, ARGLU1, LRRC1, ARHGEF35, OTUD7A, RPL36AP43, REEP1, NHLH2, XK, MAF, WNT16, USP6,
YTHDF2, SIAH1, RTN1, KLF5, TSPAN13, MRFAP1L1, ZC2HC1A, RAB14, CD9, CAPZA3, SPAG16, PARD6B, RMND5A, ANKRD46, GCH1, PCDHB10, SRSF2, RAB1A, NAB1, CTD-2287O16.1, NMU, CTD-2290C23.1, ARL6IP6, FBXW7, ZRANB2,
PPM1B, RNF149, BTBD16, MPP7, PLEKHF2, AP1AR, MEAF6, CLEC2A, GPBP1L1, ZFAND6, WIF1, CD1A, RERGL, YTHDC1, MAT2B, MAP4K5, RIOX2, TRIT1, GLTP, HAL, MYRFL, TUSC1, SMNDC1, PRRC1, RAB6A,
KIF21A, SLC19A2, NACA4P, CPEB2, ITM2A, MMD, CPEB3, CDC37L1, GRIP1, VBP1, ANKRD62P1, CNTD1, AUTS2, C11orf71, TFAP2C, GLCCI1, ANGPTL5, GCA, PPP1R2, NDUFA5, ZBTB18, NPY5R, VPS36, SH3BP2, TOB2,
CLDN23, TMEM100, TTC32, AC025335.1, ATF1, CUL4A, H3-3B, RALA, MAFB, FAM135A, CD1E, GRHL2, UBE2E2, CLCN3, FGF23, KMT2E, POLR2M, PAQR3, GALNT1, CLPX, LSM14A, CTD-2104P17.1, ETV3, PLAAT1, MSX1,
CLDN16, C2orf69, MKRN1, N4BP2L1, ZNF711, OARD1, AL928654.7, NDFIP2, PTMA, OR9N1P, PTGDR, MYLK4, SLC28A3, ZNF418, FOXQ1, CLCN4, TNFRSF13C, AK4, LCE5A, TET3, TMEM9B, ENDOU, ALG13, ITM2B, RAB28,
HNRNPH1, GTF2IP1, RPL23, YPEL2, P2RY14, SRGAP2C, CA13, NEBL, PCDHB14, UBE2D1, CYP4X1, TNFRSF11A, ACADL, TMEM168, SS18L1, PREPL, GJA1, LRRC75A, KLRA1P, ZNF302, SUMO2, GAS1, TUFT1, DNAJB6, FAM76B,
IL33, GABARAPL2, GNAI1, EGLN1, SH3D19, IKZF5, DYNC1LI2, KCNJ1, CLEC5A, CCL15-CCL14, RP11-203I16.7, BTBD9, COIL, KL, C1orf56, C5orf46, TSNAX, LDLRAD3, SLC49A4, ZBTB6, DLG2, SMIM13, PLA2G4D, GLB1L3, AC109829.1,
KRT77, PLEKHA1, EGR3, MTHFD2L, SORD, RPS4XP22, TPRG1, RP11-452N17.1, PPP6C, IL22RA2, TNFRSF19, MAL2, GAL3ST4, EEF1AKMT2, PPP1R14C, MTMR11, KLF11, RPS20, SLC22A3, C1orf210, PGRMC2, FDX1, CLDND1, TIFA, BPIFC,
PCDH9, AFTPH, RWDD4, ADSS2, ANO1, MAP3K1, GSTA3, STK24, ITPRID2, RP11-511I11.1, HEY2, PSMD5, UBE4B, TSPAN8, RUNDC3B, LEPR, MTATP6P26, LENG9, SRRM1, SLC22A5, MBIP, ZNF677, YTHDF1, MTND5P26, FAM153A,
BMP7, RAB40B, IMPACT, CDC42SE2, DAPL1, RAB3D, STXBP3, SLC15A1, BCL11A, SINHCAFP3, GOLPH3, FGFR2, RCBTB2P1, PRRG3, HMGN3, HOPX, DLG5, PERP, ISOC1, LYPLA1, ARHGAP12, EIF4E, HECA, GDPD2, C5orf15
